# action potential

Organism: Macaca mulatta
Source: Gene Ontology annotations
Aspect: biological process
Evidence codes: IBA biological aspect of ancestor; IEA electronic annotation

A process in which membrane potential cycles through a depolarizing spike, triggered in response to depolarization above some threshold, followed by repolarization. This cycle is driven by the flow of ions through various voltage gated channels with different thresholds and ion specificities.

Genes annotated directly (2):
- KCND2 (potassium voltage-gated channel subfamily D member 2): involved in, IBA; IEA
- KCNB1 (potassium voltage-gated channel subfamily B member 1): involved in, IBA; IEA

Genes annotated directly: involved in, IEA (11):
SCN3A, KCNMB2, SCN1A, SCN9A, KCNMB3, SCN11A, AKAP6, SCN8A, SCN4A, KCNIP2, SCN2A

Genes annotated directly: involved in, IBA (29):
KCNG3, KCNG2, KCNS1, KCNA4, KCNS3, KCNA10, KCNC1, KCNA6, KCNA7, KCNA5, KCNC2, KCNC3, KCNV1, KCND1, KCNA1, KCND3, KCNB2, KCNQ3, KCNV2, KCNS2, KCNA2, KCNQ1, GNA14, KCNG1, KCNG4,
GNA11, GNA15, KCNC4, KCNA3

Further genes annotated to more specific terms (38):
- NPR2 (natriuretic peptide receptor 2)
- SCN5A (sodium voltage-gated channel alpha subunit 5)
- CACNB2 (calcium voltage-gated channel auxiliary subunit beta 2)
- MTOR (mechanistic target of rapamycin kinase)
- CACNA1D (calcium voltage-gated channel subunit alpha1 D)
- MRPS6 (mitochondrial ribosomal protein S6)
- KCNJ8 (potassium inwardly rectifying channel subfamily J member 8)
- ASIC5 (acid sensing ion channel subunit family member 5)
- KCNJ5 (potassium inwardly rectifying channel subfamily J member 5)
- KCNMB1 (potassium calcium-activated channel subfamily M regulatory beta subunit 1)
- GPER1 (G protein-coupled estrogen receptor 1)
- KCNJ2 (potassium inwardly rectifying channel subfamily J member 2)
- ANK2 (ankyrin 2)
- HCN4 (hyperpolarization activated cyclic nucleotide gated potassium channel 4)
- SCN2B (sodium voltage-gated channel beta subunit 2)
- CHRNA1 (cholinergic receptor nicotinic alpha 1 subunit)
- TRPM4 (transient receptor potential cation channel subfamily M member 4)
- CNTNAP1 (contactin associated protein 1)
- CACNA2D1 (calcium voltage-gated channel auxiliary subunit alpha2delta 1)
- SCN4B (sodium voltage-gated channel beta subunit 4)
- CACNA1C (calcium voltage-gated channel subunit alpha1 C)
- DLG1 (discs large MAGUK scaffold protein 1)
- KCNE3 (potassium voltage-gated channel subfamily E regulatory subunit 3)
- CACNA1I (calcium voltage-gated channel subunit alpha1 I)
- PKP2 (plakophilin 2)
- MYH14 (myosin heavy chain 14)
- SCN10A (sodium voltage-gated channel alpha subunit 10)
- SCN3B (sodium voltage-gated channel beta subunit 3)
- SCN1B (sodium voltage-gated channel beta subunit 1)
- KCNH2 (potassium voltage-gated channel subfamily H member 2)
- KCNE5 (potassium voltage-gated channel subfamily E regulatory subunit 5)
- GPD1L (glycerol-3-phosphate dehydrogenase 1 like)
- CACNA1H (calcium voltage-gated channel subunit alpha1 H)
- KCNMB4 (potassium calcium-activated channel subfamily M regulatory beta subunit 4)
- CACNA1G (calcium voltage-gated channel subunit alpha1 G)
- KCNH6 (potassium voltage-gated channel subfamily H member 6)
- RYR2 (ryanodine receptor 2)
- KCNE4 (potassium voltage-gated channel subfamily E regulatory subunit 4)

Identifier: GO:0001508
Parent terms: is a regulation of membrane potential
Child terms with annotated genes: neuronal action potential (19); cardiac muscle cell action potential (31); membrane depolarization during action potential (23); membrane repolarization during action potential (13); action potential propagation (2); action potential initiation (1); regulation of skeletal muscle contraction by action potential (1)
